negative regulation of gastrin-induced gastric acid secretion
Canis lupus familiaris, Gene Ontology annotations

Any process that stops, prevents or reduces the frequency, rate or extent of gastrin-induced gastric acid secretion.

Identifier: GO:1903640
Synonyms: down regulation of gastrin-induced gastric acid secretion; down-regulation of gastrin-induced gastric acid secretion; downregulation of gastrin-induced gastric acid secretion
Parent terms: is a negative regulation of gastric acid secretion; is a regulation of gastrin-induced gastric acid secretion
Regulates: negatively regulates gastrin-induced gastric acid secretion
Aspect: biological process
Evidence codes: IBA biological aspect of ancestor; IEA electronic annotation

Genes annotated directly (1):
- SCT (secretin): involved in, IBA; IEA
